Organism: Homo sapiens
Source: ChEA3 tissue library, upper GI
Content: genes co-expressed with the factor in samples of this tissue

Co-expressed genes (300):
RP11-12N13.1 TUBB8P6 OR2T33 OR2T32P RP11-115M14.1 TMEM132D MEMO1P1 KCTD4 TMEM177 FREM3 CCK NSG2 RP11-361M10.3 C11orf87 IQCJ GBX2 RP11-83A24.1 EEF1GP2 RP11-40B20.1 CTC-559E9.13 RP11-255B23.1 RETREG1 NEDD4L KCNK10 GPC5
RGS17 EFCAB13 TLE6 MEP1B CAMK2G NOX3 RAB5CP1 AL022397.1 RPS2P39 RP11-15E18.5 UBE2CP1 PPP1R8P1 C5orf22 GYPE DIRC1 RP11-314A20.1 CXXC1P1 CD70 BEND5 POP7 RPL12P27 ZNF174 NALF1 GNG8 FZD3
PCDHAC1 NDUFAF8 AC140076.1 ABCC8 RP11-161H23.10 RP11-318A15.7 CBLN2 RPS3AP34 AC004754.3 RPS15AP10 GRIK1 AC019097.7 TUBB8P7 RP11-173M1.5 AC009133.22 IL12A LATS1 LHFPL4 RRAGB PCDHB19P PCGF6 CTD-2312P21.1 SLC25A14 CHRM3 MKRN5P
SETP12 NIPA1 DNM1L RPL36AP13 CPNE2 RP11-2J18.1 AP3M1 KHDRBS3 RP13-33H18.1 SUPT7L VSTM2B AC007906.1 C19orf81 OR1J1 PRORP RPL29P3 ABCA5 NOS1AP YWHAH EPHB1 MCRIP2P1 GTPBP8 MED22 SLC8A3 L3MBTL3
FGF20 WDR88 KLHL1 SLC9A6 TH WNT16 HCN3 PDIK1L PFDN1 CALM2P2 SYNPR TZMP1 RP11-471B18.1 RPS2P6 CHRNB1 SMPX OXTR ZNF790 SHQ1 DGKB USP9YP21 DCAF5 PABPC1P4 C22orf42 ATP6V1E2
PDCD2 RP11-543P15.1 SLC9A7P1 MAML3 CFHR1 PACSIN1 DCTN2 CHODL AC069257.6 OLFM3 RIMS2 NDUFB9 RP5-828K20.1 UBE2B TNNI1 DCAF7 RP11-332O19.2 SYT16 CHCHD4 ZNF805 GDPD5 B3GLCT RSAD1 RIMOC1 CTD-2207O23.3
EEF1A1P14 MGAT5B PENK FAIM MTND4P13 WASH4P NWD2 ZCCHC12 COG1 NISCH CCDC38 RPL14P1 MAPKAPK5 SUCLG2P2 UNC5D CAP2 CADM2 HNRNPA1P41 PTK2 RPL5P22 PTPRVP MTHFS CUX2 QNG1 GSPT2
CTD-2224J9.4 RP11-366M4.2 ZNF18 TAS2R14 BEND4 CH507-9B2.3 QPCT ATP23 JPH4 DEPTOR SYT10 TFPI2 RP11-476B13.2 COX6A1 CTB-33G10.1 DHRS13 RNGTT RP5-1063M23.3 HMGB1P37 VAMP1 HNRNPA1P47 PNMA3 SOCS5P2 RP11-158I3.1 OR1N2
VIPAS39 RP11-77O7.1 FARSA TRPC1 AC010132.11 RP11-717K11.2 CLDND2 KISS1 RP11-290D2.5 COG6 NYNRIN EFNB3 RP11-395P16.1 H2AC9P CRAT RP11-420K10.1 DNAJC19P6 RP11-8J23.1 KLF12 FOLR3 AC005300.5 CDNF ACOT1 C16orf78 SMARCD1
RP11-448N11.2 RPS14P8 SS18 CD5 SAMD14 SPTSSB ACOT2 SYT4 RP11-334L9.1 GPAA1P2 CTAGE4 OGA PIGH CTAGE15 PCDHA1 RP11-299H22.3 HTR2C RP11-686D22.7 GDPD4 H2AC18 DNAL4 KBTBD8 CHKB-CPT1B EEF1B2P2 STMN2
ACTR3C ALG8 CACNB3 LRRC72 ATP5MC2P1 RP4-535B20.2 ARHGAP18 R3HCC1 ZNF20 BARX1 RTL8B CRIPTO C1GALT1C1 RHOH CTD-3214H19.4 HBA2 SNHG28 H3P4 RTBDN HLA-DOA RP5-1068B5.1 FRS3 PNCK LDB1 AC037459.4
RPL7P15 EXOC3L4 VAT1L C1orf53 ORM2 BCL7A BCS1L RP1-40G4P.1 ERCC5 RAB39B USF2 RPL5P12 ELOVL5 ZNF496 NDUFV3 DHX16 RP11-292B8.2 AKAP17A RP11-555K12.1 DNA2 AC005176.2 GREB1 GALNT1 SV2C ZNF680

Transcription factor: ZKSCAN4 (zinc finger with KRAB and SCAN domains 4)
